negative regulation of cytokine production involved in immune response
Homo sapiens, Gene Ontology annotations

Any process that stops, prevents, or reduces the frequency, rate, or extent of cytokine production contributing to an immune response.

Identifier: GO:0002719
Synonyms: down-regulation of cytokine production during immune response
Parent terms: is a negative regulation of cytokine production; is a negative regulation of production of molecular mediator of immune response; is a regulation of cytokine production involved in immune response
Regulates: negatively regulates cytokine production involved in immune response
Child terms with annotated genes: negative regulation of T cell cytokine production (13); negative regulation of natural killer cell cytokine production (1); negative regulation of dendritic cell cytokine production (2); negative regulation of macrophage cytokine production (5)
Aspect: biological process
Evidence codes: IDA direct assay

Genes annotated directly (6):
- APOA1 (apolipoprotein A1): involved in, IDA PMID:12458630
- APOA2 (apolipoprotein A2): involved in, IDA PMID:12458630
- IL10 (interleukin 10): involved in, IDA PMID:10443688
- LILRB1 (leukocyte immunoglobulin like receptor B1): involved in, IDA (occurs in dendritic cell) PMID:18094328
- MIR302A (microRNA 302a): acts upstream of, IDA (occurs in peripheral blood mononuclear cell; part of cellular response to virus) PMID:29046356
- TNF (tumor necrosis factor): involved in, IDA PMID:10443688

Further genes annotated to more specific terms (20):
FOXP3, LILRB4, TNFRSF14, SMAD7, IRAK3, IFNA2, JAK3, TGFB2, BST2, BTLA, XCL1, ARG1, CUEDC2, TBX21, TGFB1, IFNB1, HLA-F, TGFB3, SLAMF1, HFE
